# TT8 (AT4G09820)

Organism: Arabidopsis thaliana
Source: AGRIS AtRegNet

Confirmed direct targets, activated (1):
- BAN (NAD(P)-binding Rossmann-fold superfamily protein)
